Organism: Rattus norvegicus
Source: miEAA, GO Annotations indirect mature

microRNAs (1):
- rno-miR-34a-5p

microRNA set: adiponectin-activated signaling pathway (GO:0033211)
